cac
Drosophila melanogaster, FlyEnrichr library GO Biological Process 2018

Set type: genes annotated to a Gene Ontology biological process

Genes (12):
5-HT1A 5-HT1B alpha-Spec alphaSnap beag CG5541 HisCl1 Nmdar1 Smg6 tkv unc-13 VGAT
